Oogenesis phase fetal germ cell, Fetal gonad (part 1 of 2)
Homo sapiens, CellMarker 2.0

Cell Ontology: CL:0002453
Papers: Single-Cell RNA-Seq Analysis Maps Development of Human Germline Cells and Gonadal Niche Interactions. Cell stem cell 2017 (PMID 28457750)
Tissue: Fetal gonad
Condition: normal

Marker genes (906):
- COMMD7: single-cell sequencing (PMID 28457750)
- CNOT11: single-cell sequencing (PMID 28457750)
- IRAG1-AS1: reported as MRVI1-AS1; single-cell sequencing (PMID 28457750)
- EFCAB10: single-cell sequencing (PMID 28457750)
- DNAH3: single-cell sequencing (PMID 28457750)
- FAR2: single-cell sequencing (PMID 28457750)
- FAM149A: single-cell sequencing (PMID 28457750)
- OOSP2: single-cell sequencing (PMID 28457750)
- CABLES1: single-cell sequencing (PMID 28457750)
- C12orf76: single-cell sequencing (PMID 28457750)
- SPINK2: single-cell sequencing (PMID 28457750)
- GABBR2: single-cell sequencing (PMID 28457750)
- NOSTRIN: single-cell sequencing (PMID 28457750)
- NLRP2: single-cell sequencing (PMID 28457750)
- KIF13B: single-cell sequencing (PMID 28457750)
- GNPDA2 (glucosamine-6-phosphate deaminase 2): single-cell sequencing (PMID 28457750)
- MFAP3L: single-cell sequencing (PMID 28457750)
- MAN1A1: single-cell sequencing (PMID 28457750)
- ZC2HC1B: single-cell sequencing (PMID 28457750)
- FAM178B: single-cell sequencing (PMID 28457750)
- CNTN4: single-cell sequencing (PMID 28457750)
- MAPK8: single-cell sequencing (PMID 28457750)
- DNAH9: single-cell sequencing (PMID 28457750)
- CCDC42 (coiled-coil domain containing 42): single-cell sequencing (PMID 28457750)
- PDE4D (phosphodiesterase 4D): single-cell sequencing (PMID 28457750)
- LOXL2: single-cell sequencing (PMID 28457750)
- NID2: single-cell sequencing (PMID 28457750)
- SH3GL2: single-cell sequencing (PMID 28457750)
- ZNF883: single-cell sequencing (PMID 28457750)
- SMDT1: single-cell sequencing (PMID 28457750)
- SLCO1B3: single-cell sequencing (PMID 28457750)
- MGC72080: single-cell sequencing (PMID 28457750)
- SYCP2L: single-cell sequencing (PMID 28457750)
- PPP3CA: single-cell sequencing (PMID 28457750)
- GNG5: single-cell sequencing (PMID 28457750)
- CFAP206 (cilia and flagella associated protein 206): reported as C6orf165; single-cell sequencing (PMID 28457750)
- REXO2: single-cell sequencing (PMID 28457750)
- SCCPDH: single-cell sequencing (PMID 28457750)
- CLUH: single-cell sequencing (PMID 28457750)
- DPPA3: single-cell sequencing (PMID 28457750)
- ABHD12B: single-cell sequencing (PMID 28457750)
- ERBB4: single-cell sequencing (PMID 28457750)
- KLC3 (kinesin light chain 3): single-cell sequencing (PMID 28457750)
- ITGBL1: single-cell sequencing (PMID 28457750)
- ARAP2: single-cell sequencing (PMID 28457750)
- DNAJB13: single-cell sequencing (PMID 28457750)
- ZNF106: single-cell sequencing (PMID 28457750)
- LIMS2: single-cell sequencing (PMID 28457750)
- CTSB (cathepsin B): single-cell sequencing (PMID 28457750)
- TSPYL5: single-cell sequencing (PMID 28457750)
- GIPC2: single-cell sequencing (PMID 28457750)
- DNAH12 (dynein axonemal heavy chain 12): single-cell sequencing (PMID 28457750)
- ATP6V1C1 (ATPase H+ transporting V1 subunit C1): single-cell sequencing (PMID 28457750)
- NPL: single-cell sequencing (PMID 28457750)
- AFF1: single-cell sequencing (PMID 28457750)
- CCNP: reported as CNTD2; single-cell sequencing (PMID 28457750)
- HERC6: single-cell sequencing (PMID 28457750)
- PRKD2 (protein kinase D2): single-cell sequencing (PMID 28457750)
- AMOT (angiomotin): single-cell sequencing (PMID 28457750)
- VAV3: single-cell sequencing (PMID 28457750)
- SH3KBP1: single-cell sequencing (PMID 28457750)
- PFKP: single-cell sequencing (PMID 28457750)
- STAG3: single-cell sequencing (PMID 28457750)
- POFUT2: single-cell sequencing (PMID 28457750)
- ATAD3C (ATPase family AAA domain containing 3C): single-cell sequencing (PMID 28457750)
- B3GNT2: single-cell sequencing (PMID 28457750)
- ECHDC1: single-cell sequencing (PMID 28457750)
- ALKBH2: single-cell sequencing (PMID 28457750)
- PHEX: single-cell sequencing (PMID 28457750)
- FRMD3: single-cell sequencing (PMID 28457750)
- PON2: single-cell sequencing (PMID 28457750)
- LRRK1: single-cell sequencing (PMID 28457750)
- PALLD: single-cell sequencing (PMID 28457750)
- HSPA2: single-cell sequencing (PMID 28457750)
- B3GNT4: single-cell sequencing (PMID 28457750)
- RUFY3: single-cell sequencing (PMID 28457750)
- SPIN3 (spindlin family member 3): single-cell sequencing (PMID 28457750)
- ZFP64: single-cell sequencing (PMID 28457750)
- RALY: single-cell sequencing (PMID 28457750)
- KDF1: single-cell sequencing (PMID 28457750)
- CAST (calpastatin): single-cell sequencing (PMID 28457750)
- RFTN1: single-cell sequencing (PMID 28457750)
- P2RX4: single-cell sequencing (PMID 28457750)
- HSF5: single-cell sequencing (PMID 28457750)
- WWOX: single-cell sequencing (PMID 28457750)
- HHLA2: single-cell sequencing (PMID 28457750)
- MAEL: single-cell sequencing (PMID 28457750)
- PINX1: single-cell sequencing (PMID 28457750)
- MISO1: single-cell sequencing (PMID 28457750)
- TAF5L: single-cell sequencing (PMID 28457750)
- PAOX: single-cell sequencing (PMID 28457750)
- USP53: single-cell sequencing (PMID 28457750)
- ULK4: single-cell sequencing (PMID 28457750)
- RUNX1T1: single-cell sequencing (PMID 28457750)
- UPB1: single-cell sequencing (PMID 28457750)
- SELENOW: reported as SEPW1; single-cell sequencing (PMID 28457750)
- EML6: single-cell sequencing (PMID 28457750)
- INSC: single-cell sequencing (PMID 28457750)
- PXK: single-cell sequencing (PMID 28457750)
- ELL2: single-cell sequencing (PMID 28457750)
- ESR2: single-cell sequencing (PMID 28457750)
- CCZ1 (CCZ1 vacuolar protein trafficking and biogenesis associated): single-cell sequencing (PMID 28457750)
- IQUB: single-cell sequencing (PMID 28457750)
- SETDB2: single-cell sequencing (PMID 28457750)
- YBX2: single-cell sequencing (PMID 28457750)
- TMEM200A: single-cell sequencing (PMID 28457750)
- TXNDC16: single-cell sequencing (PMID 28457750)
- NRXN3: single-cell sequencing (PMID 28457750)
- NPM2: single-cell sequencing (PMID 28457750)
- ADARB2: single-cell sequencing (PMID 28457750)
- LMO7: single-cell sequencing (PMID 28457750)
- GDAP1: single-cell sequencing (PMID 28457750)
- CDKN1B: single-cell sequencing (PMID 28457750)
- SMIM15: single-cell sequencing (PMID 28457750)
- FAM228A: single-cell sequencing (PMID 28457750)
- UBE2E1: single-cell sequencing (PMID 28457750)
- FGFR1OP2: single-cell sequencing (PMID 28457750)
- KIAA1549L (KIAA1549 like): single-cell sequencing (PMID 28457750)
- PGPEP1L: single-cell sequencing (PMID 28457750)
- BBS9: single-cell sequencing (PMID 28457750)
- CYTH3: single-cell sequencing (PMID 28457750)
- GGT6: single-cell sequencing (PMID 28457750)
- RNF144B: single-cell sequencing (PMID 28457750)
- FOLR1 (folate receptor alpha): single-cell sequencing (PMID 28457750)
- TXN2: single-cell sequencing (PMID 28457750)
- ANXA7: single-cell sequencing (PMID 28457750)
- ABCC1: single-cell sequencing (PMID 28457750)
- UBXN11: single-cell sequencing (PMID 28457750)
- TMEM255B: single-cell sequencing (PMID 28457750)
- MYH15: single-cell sequencing (PMID 28457750)
- SVEP1: single-cell sequencing (PMID 28457750)
- CAPRIN2: single-cell sequencing (PMID 28457750)
- FAM13A: single-cell sequencing (PMID 28457750)
- ZNF815P: single-cell sequencing (PMID 28457750)
- RCN3: single-cell sequencing (PMID 28457750)
- PTPN21: single-cell sequencing (PMID 28457750)
- TBX5: single-cell sequencing (PMID 28457750)
- AMBP: single-cell sequencing (PMID 28457750)
- PLS1: single-cell sequencing (PMID 28457750)
- C1orf56: single-cell sequencing (PMID 28457750)
- NKIRAS1: single-cell sequencing (PMID 28457750)
- GLRX: single-cell sequencing (PMID 28457750)
- TMEM163: single-cell sequencing (PMID 28457750)
- IFI27L1: single-cell sequencing (PMID 28457750)
- TRAK1: single-cell sequencing (PMID 28457750)
- CSGALNACT1: single-cell sequencing (PMID 28457750)
- TENM2-AS1 (TENM2 antisense RNA 1): single-cell sequencing (PMID 28457750)
- NSUN5: single-cell sequencing (PMID 28457750)
- USP18 (ubiquitin specific peptidase 18): single-cell sequencing (PMID 28457750)
- THTPA: single-cell sequencing (PMID 28457750)
- PLCG1-AS1: single-cell sequencing (PMID 28457750)
- LSM11: single-cell sequencing (PMID 28457750)
- DUSP22: single-cell sequencing (PMID 28457750)
- ARHGAP15: single-cell sequencing (PMID 28457750)
- MED8: single-cell sequencing (PMID 28457750)
- NDE1: single-cell sequencing (PMID 28457750)
- TSC22D1: single-cell sequencing (PMID 28457750)
- PPM1F (protein phosphatase, Mg2+/Mn2+ dependent 1F): single-cell sequencing (PMID 28457750)
- TBX3 (T-box transcription factor 3): single-cell sequencing (PMID 28457750)
- MARVELD3: single-cell sequencing (PMID 28457750)
- ASPH: single-cell sequencing (PMID 28457750)
- MEGF11: single-cell sequencing (PMID 28457750)
- SDHAF3: single-cell sequencing (PMID 28457750)
- AK1: single-cell sequencing (PMID 28457750)
- SHLD1: reported as C20orf196; single-cell sequencing (PMID 28457750)
- DGKB: single-cell sequencing (PMID 28457750)
- POMZP3: single-cell sequencing (PMID 28457750)
- MELTF-AS1 (MELTF antisense RNA 1): reported as MFI2-AS1; single-cell sequencing (PMID 28457750)
- TRAPPC10: single-cell sequencing (PMID 28457750)
- SLC7A11: single-cell sequencing (PMID 28457750)
- LGALS3: single-cell sequencing (PMID 28457750)
- TSC2: single-cell sequencing (PMID 28457750)
- PHKA2-AS1: single-cell sequencing (PMID 28457750)
- SLC30A3: single-cell sequencing (PMID 28457750)
- SVIP: single-cell sequencing (PMID 28457750)
- EMB: single-cell sequencing (PMID 28457750)
- CFAP418-AS1: reported as C8orf37-AS1; single-cell sequencing (PMID 28457750)
- CTRB2: single-cell sequencing (PMID 28457750)
- BLTP3B: single-cell sequencing (PMID 28457750)
- MAP1LC3A: single-cell sequencing (PMID 28457750)
- IMPDH1: single-cell sequencing (PMID 28457750)
- GPX1: single-cell sequencing (PMID 28457750)
- EIPR1: reported as TSSC1; single-cell sequencing (PMID 28457750)
- SIGLEC10: single-cell sequencing (PMID 28457750)
- ARID4A: single-cell sequencing (PMID 28457750)
- ROPN1L (rhophilin associated tail protein 1 like): single-cell sequencing (PMID 28457750)
- RPA1: single-cell sequencing (PMID 28457750)
- ADCY5: single-cell sequencing (PMID 28457750)
- GADD45A: single-cell sequencing (PMID 28457750)
- ARG2: single-cell sequencing (PMID 28457750)
- SGF29: reported as CCDC101; single-cell sequencing (PMID 28457750)
- CHN2: single-cell sequencing (PMID 28457750)
- NEDD4L: single-cell sequencing (PMID 28457750)
- ING3: single-cell sequencing (PMID 28457750)
- SQLE: single-cell sequencing (PMID 28457750)
- RCAN3: single-cell sequencing (PMID 28457750)
- ORAI2: single-cell sequencing (PMID 28457750)
- TMEM25: single-cell sequencing (PMID 28457750)
- PSTPIP1: single-cell sequencing (PMID 28457750)
- POLR2J4: single-cell sequencing (PMID 28457750)
- CAPN12: single-cell sequencing (PMID 28457750)
- GNG2: single-cell sequencing (PMID 28457750)
- AAK1: single-cell sequencing (PMID 28457750)
- LGALS4: single-cell sequencing (PMID 28457750)
- DISC1: single-cell sequencing (PMID 28457750)
- SAMD12: single-cell sequencing (PMID 28457750)
- EAF1: single-cell sequencing (PMID 28457750)
- HIP1R: single-cell sequencing (PMID 28457750)
- CEMIP2: reported as TMEM2; single-cell sequencing (PMID 28457750)
- TRIM6: single-cell sequencing (PMID 28457750)
- PAIP1: single-cell sequencing (PMID 28457750)
- CHD7: single-cell sequencing (PMID 28457750)
- GLIPR1: single-cell sequencing (PMID 28457750)
- CLOCK: single-cell sequencing (PMID 28457750)
- KDM1B: single-cell sequencing (PMID 28457750)
- CYSTM1: single-cell sequencing (PMID 28457750)
- DAAM1: single-cell sequencing (PMID 28457750)
- RAB40B: single-cell sequencing (PMID 28457750)
- NR2E3: single-cell sequencing (PMID 28457750)
- ELAVL2: single-cell sequencing (PMID 28457750)
- HPS4: single-cell sequencing (PMID 28457750)
- SQOR: reported as SQRDL; single-cell sequencing (PMID 28457750)
- RASGRF1 (Ras protein specific guanine nucleotide releasing factor 1): single-cell sequencing (PMID 28457750)
- CTSF: single-cell sequencing (PMID 28457750)
- CKAP4 (cytoskeleton associated protein 4): single-cell sequencing (PMID 28457750)
- CUX1: single-cell sequencing (PMID 28457750)
- TCF4: single-cell sequencing (PMID 28457750)
- SPATA6L: single-cell sequencing (PMID 28457750)
- FSTL5: single-cell sequencing (PMID 28457750)
- DEDD: single-cell sequencing (PMID 28457750)
- ZNF503: single-cell sequencing (PMID 28457750)
- NLRP4: single-cell sequencing (PMID 28457750)
- CMC4: single-cell sequencing (PMID 28457750)
- RNF38: single-cell sequencing (PMID 28457750)
- FLYWCH1: single-cell sequencing (PMID 28457750)
- PDCD5: single-cell sequencing (PMID 28457750)
- WFS1: single-cell sequencing (PMID 28457750)
- FARP1: single-cell sequencing (PMID 28457750)
- NAPA: single-cell sequencing (PMID 28457750)
- RAB11FIP2: single-cell sequencing (PMID 28457750)
- UHRF1: single-cell sequencing (PMID 28457750)
- KCNB1: single-cell sequencing (PMID 28457750)
- WEE2: single-cell sequencing (PMID 28457750)
- UBA5: single-cell sequencing (PMID 28457750)
- ARHGAP10: single-cell sequencing (PMID 28457750)
- GDF9: single-cell sequencing (PMID 28457750)
- SASS6: single-cell sequencing (PMID 28457750)
- MYO1E: single-cell sequencing (PMID 28457750)
- BCAS2 (BCAS2 pre-mRNA processing factor): single-cell sequencing (PMID 28457750)
- SH3GL3: single-cell sequencing (PMID 28457750)
- B4GALT6: single-cell sequencing (PMID 28457750)
- PLD6: single-cell sequencing (PMID 28457750)
- AFAP1-AS1: single-cell sequencing (PMID 28457750)
- EHMT2 (euchromatic histone lysine methyltransferase 2): single-cell sequencing (PMID 28457750)
- GLUL: single-cell sequencing (PMID 28457750)
- SSR4 (signal sequence receptor subunit 4): single-cell sequencing (PMID 28457750)
- TMC3: single-cell sequencing (PMID 28457750)
- MAST4: single-cell sequencing (PMID 28457750)
- TRAF2: single-cell sequencing (PMID 28457750)
- TET3: single-cell sequencing (PMID 28457750)
- BMPR1A: single-cell sequencing (PMID 28457750)
- IPO5P1: single-cell sequencing (PMID 28457750)
- PPIC: single-cell sequencing (PMID 28457750)
- ITGB5: single-cell sequencing (PMID 28457750)
- TMEM108: single-cell sequencing (PMID 28457750)
- NR3C2: single-cell sequencing (PMID 28457750)
- TRIP12: single-cell sequencing (PMID 28457750)
- SLC35G1: single-cell sequencing (PMID 28457750)
- CNTNAP2: single-cell sequencing (PMID 28457750)
- THRSP: single-cell sequencing (PMID 28457750)
- FANK1: single-cell sequencing (PMID 28457750)
- TLCD4 (TLC domain containing 4): reported as TMEM56; single-cell sequencing (PMID 28457750)
- NFATC1: single-cell sequencing (PMID 28457750)
- ABCD3: single-cell sequencing (PMID 28457750)
- HAP1 (huntingtin associated protein 1): single-cell sequencing (PMID 28457750)
- BAIAP2: single-cell sequencing (PMID 28457750)
- NUMB: single-cell sequencing (PMID 28457750)
- DGUOK-AS1: single-cell sequencing (PMID 28457750)
- LMOD3: single-cell sequencing (PMID 28457750)
- PSD3: single-cell sequencing (PMID 28457750)
- ALDH1A2: single-cell sequencing (PMID 28457750)
- ZDHHC4 (zDHHC palmitoyltransferase 4): single-cell sequencing (PMID 28457750)
- COLEC11: single-cell sequencing (PMID 28457750)
- CLMB: single-cell sequencing (PMID 28457750)
- PHF21B: single-cell sequencing (PMID 28457750)
- CUL5: single-cell sequencing (PMID 28457750)
- ATP6AP1L: single-cell sequencing (PMID 28457750)
- KRT19: single-cell sequencing (PMID 28457750)
- PON1: single-cell sequencing (PMID 28457750)
- SYTL3: single-cell sequencing (PMID 28457750)
- MAT2B: single-cell sequencing (PMID 28457750)
- EZR: single-cell sequencing (PMID 28457750)
- TRIM77: single-cell sequencing (PMID 28457750)
- MAPT: single-cell sequencing (PMID 28457750)
- TMEM106C: single-cell sequencing (PMID 28457750)
- PCCB: single-cell sequencing (PMID 28457750)
- MYOF: single-cell sequencing (PMID 28457750)
- NOL12 (nucleolar protein 12): single-cell sequencing (PMID 28457750)
- PDPK1: single-cell sequencing (PMID 28457750)
- CFAP96: single-cell sequencing (PMID 28457750)
- OOSP1: single-cell sequencing (PMID 28457750)
- EI24 (EI24 autophagy associated transmembrane protein): single-cell sequencing (PMID 28457750)
- HOXB13: single-cell sequencing (PMID 28457750)
- BCAR4: single-cell sequencing (PMID 28457750)
- ATXN7: single-cell sequencing (PMID 28457750)
- ELOVL4: single-cell sequencing (PMID 28457750)
- VEPH1: single-cell sequencing (PMID 28457750)
- EPS8: single-cell sequencing (PMID 28457750)
- NOL4L: single-cell sequencing (PMID 28457750)
- ENTREP2 (endosomal transmembrane epsin interactor 2): single-cell sequencing (PMID 28457750)
- TM7SF3: single-cell sequencing (PMID 28457750)
- HNRNPA1L2: single-cell sequencing (PMID 28457750)
- TMEM120B: single-cell sequencing (PMID 28457750)
- SIL1: single-cell sequencing (PMID 28457750)
- CDIP1: single-cell sequencing (PMID 28457750)
- MCTP1: single-cell sequencing (PMID 28457750)
- ZNF215: single-cell sequencing (PMID 28457750)
- COXFA4L3: single-cell sequencing (PMID 28457750)
- TP63 (tumor protein p63): single-cell sequencing (PMID 28457750)
- QKI: single-cell sequencing (PMID 28457750)
- ALDH5A1: single-cell sequencing (PMID 28457750)
- GYG1: single-cell sequencing (PMID 28457750)
- DNAH11: single-cell sequencing (PMID 28457750)
- POPDC3: single-cell sequencing (PMID 28457750)
- LHX8: single-cell sequencing (PMID 28457750)
- MAD1L1: single-cell sequencing (PMID 28457750)
- CHRNE: single-cell sequencing (PMID 28457750)
- LRWD1: single-cell sequencing (PMID 28457750)
- SLCO4A1 (solute carrier organic anion transporter family member 4A1): single-cell sequencing (PMID 28457750)
- FSTL4: single-cell sequencing (PMID 28457750)
- TRPM5: single-cell sequencing (PMID 28457750)
- MB21D2: single-cell sequencing (PMID 28457750)
- TENT4A: reported as PAPD7; single-cell sequencing (PMID 28457750)
- ITIH2: single-cell sequencing (PMID 28457750)
- SPOCK3: single-cell sequencing (PMID 28457750)
- SMAP1: single-cell sequencing (PMID 28457750)
- SOHLH1: single-cell sequencing (PMID 28457750)
- VLDLR: single-cell sequencing (PMID 28457750)
- MOV10: single-cell sequencing (PMID 28457750)
- ACAT1: single-cell sequencing (PMID 28457750)
- HERPUD1: single-cell sequencing (PMID 28457750)
- RNF20: single-cell sequencing (PMID 28457750)
- CBR1: single-cell sequencing (PMID 28457750)
- FAM41C (family with sequence similarity 41 member C): single-cell sequencing (PMID 28457750)
- TCTA: single-cell sequencing (PMID 28457750)
- NIN: single-cell sequencing (PMID 28457750)
- ITPR1: single-cell sequencing (PMID 28457750)
- TTC39A: single-cell sequencing (PMID 28457750)
- SMPD3: single-cell sequencing (PMID 28457750)
- RASGRF2: single-cell sequencing (PMID 28457750)
- KMT2E: single-cell sequencing (PMID 28457750)
- ETFA: single-cell sequencing (PMID 28457750)
- FBXO16 (F-box protein 16): single-cell sequencing (PMID 28457750)
- CCBE1: single-cell sequencing (PMID 28457750)
- MYO7B: single-cell sequencing (PMID 28457750)
- DPP6: single-cell sequencing (PMID 28457750)
- COX4I2: single-cell sequencing (PMID 28457750)
- MYO3B: single-cell sequencing (PMID 28457750)
- CRISPLD2: single-cell sequencing (PMID 28457750)
- SLC8A1: single-cell sequencing (PMID 28457750)
- ATP6AP1-DT: single-cell sequencing (PMID 28457750)
- MINK1: single-cell sequencing (PMID 28457750)
- FA2H: single-cell sequencing (PMID 28457750)
- AURKC: single-cell sequencing (PMID 28457750)
- YPEL5: single-cell sequencing (PMID 28457750)
- PPY (pancreatic polypeptide): single-cell sequencing (PMID 28457750)
- MGRN1: single-cell sequencing (PMID 28457750)
- ZC3H18: single-cell sequencing (PMID 28457750)
- COG5: single-cell sequencing (PMID 28457750)
- EYA2: single-cell sequencing (PMID 28457750)
- GALNS: single-cell sequencing (PMID 28457750)
- RELN: single-cell sequencing (PMID 28457750)
- WDFY1: single-cell sequencing (PMID 28457750)
- ACOT2: single-cell sequencing (PMID 28457750)
- IRF2BPL: single-cell sequencing (PMID 28457750)
- ERICH5: single-cell sequencing (PMID 28457750)
- CA12: single-cell sequencing (PMID 28457750)
- ZNF24: single-cell sequencing (PMID 28457750)
- SETX: single-cell sequencing (PMID 28457750)
- ADI1: single-cell sequencing (PMID 28457750)
- VPS13B: single-cell sequencing (PMID 28457750)
- NCOA7: single-cell sequencing (PMID 28457750)
- EXOC3: single-cell sequencing (PMID 28457750)
- GSTM3: single-cell sequencing (PMID 28457750)
- MAPK13: single-cell sequencing (PMID 28457750)
- TEKT5: single-cell sequencing (PMID 28457750)
- ACOT4: single-cell sequencing (PMID 28457750)
- PDLIM3: single-cell sequencing (PMID 28457750)
- SMS: single-cell sequencing (PMID 28457750)
- MAP3K7CL: single-cell sequencing (PMID 28457750)
- HID1: single-cell sequencing (PMID 28457750)
- SLC2A8: single-cell sequencing (PMID 28457750)
- CELF2: single-cell sequencing (PMID 28457750)
- RBPMS2 (RNA binding protein, mRNA processing factor 2): single-cell sequencing (PMID 28457750)
- FAT2: single-cell sequencing (PMID 28457750)
- CRYZ: single-cell sequencing (PMID 28457750)
- OSBPL8: single-cell sequencing (PMID 28457750)
- VAMP2: single-cell sequencing (PMID 28457750)
- BRMS1 (BRMS1 transcriptional repressor and anoikis regulator): single-cell sequencing (PMID 28457750)
- ZAR1: single-cell sequencing (PMID 28457750)
- ABLIM2: single-cell sequencing (PMID 28457750)
- PHACTR3: single-cell sequencing (PMID 28457750)
- DIP2C: single-cell sequencing (PMID 28457750)
- CNN3: single-cell sequencing (PMID 28457750)
- ANO10: single-cell sequencing (PMID 28457750)
- NAV2: single-cell sequencing (PMID 28457750)
- PDXDC2P: single-cell sequencing (PMID 28457750)
- MGAT4C: single-cell sequencing (PMID 28457750)
- CACNA1D: single-cell sequencing (PMID 28457750)
- COL6A6: single-cell sequencing (PMID 28457750)
- SNX14: single-cell sequencing (PMID 28457750)
- CHRNA7: single-cell sequencing (PMID 28457750)
- PLAAT3: reported as PLA2G16; single-cell sequencing (PMID 28457750)
- CYFIP2: single-cell sequencing (PMID 28457750)
- RIIAD1: single-cell sequencing (PMID 28457750)
- ARMC2: single-cell sequencing (PMID 28457750)
- CCM2L: single-cell sequencing (PMID 28457750)
- CCDC110: single-cell sequencing (PMID 28457750)
- RNF111: single-cell sequencing (PMID 28457750)
- TAX1BP1: single-cell sequencing (PMID 28457750)
- INPP4B: single-cell sequencing (PMID 28457750)
- PRADC1: single-cell sequencing (PMID 28457750)
- FIGLA: single-cell sequencing (PMID 28457750)
- RNF167: single-cell sequencing (PMID 28457750)
- THRB: single-cell sequencing (PMID 28457750)
- MKNK2: single-cell sequencing (PMID 28457750)
- HAPLN3: single-cell sequencing (PMID 28457750)
- LRRC17 (leucine rich repeat containing 17): single-cell sequencing (PMID 28457750)
- ABTB3: single-cell sequencing (PMID 28457750)
- GNB4: single-cell sequencing (PMID 28457750)
- DCT: single-cell sequencing (PMID 28457750)
- ANXA11: single-cell sequencing (PMID 28457750)
- TRAPPC1: single-cell sequencing (PMID 28457750)
- TDRD6 (tudor domain containing 6): single-cell sequencing (PMID 28457750)
- SLC12A7 (solute carrier family 12 member 7): single-cell sequencing (PMID 28457750)
- ASGR2: single-cell sequencing (PMID 28457750)
- CD36: single-cell sequencing (PMID 28457750)
- UNC5C: single-cell sequencing (PMID 28457750)
- C3orf70: single-cell sequencing (PMID 28457750)
- GARIN5A: single-cell sequencing (PMID 28457750)
- FOXO3 (forkhead box O3): single-cell sequencing (PMID 28457750)
- STK39: single-cell sequencing (PMID 28457750)
- KPNA7: single-cell sequencing (PMID 28457750)
- DYSF: single-cell sequencing (PMID 28457750)
- WFDC2: single-cell sequencing (PMID 28457750)
- FMN1: single-cell sequencing (PMID 28457750)
- ZFAND3: single-cell sequencing (PMID 28457750)
- FAM53B: single-cell sequencing (PMID 28457750)
- UNC13C (unc-13 homolog C): single-cell sequencing (PMID 28457750)
- WDR76: single-cell sequencing (PMID 28457750)
- CABYR: single-cell sequencing (PMID 28457750)
- PLPPR1: reported as LPPR1; single-cell sequencing (PMID 28457750)
- CCDC88C: single-cell sequencing (PMID 28457750)
- ZSCAN26: single-cell sequencing (PMID 28457750)
- GSTK1: single-cell sequencing (PMID 28457750)
- SERINC2: single-cell sequencing (PMID 28457750)
- FAM220A: single-cell sequencing (PMID 28457750)
